# cytokine receptor activity

Organism: Macaca mulatta
Source: Gene Ontology annotations
Aspect: molecular function
Evidence codes: IBA biological aspect of ancestor; IEA electronic annotation

Combining with a cytokine and transmitting the signal from one side of the membrane to the other to initiate a change in cell activity.

Genes annotated directly (1):
- CD44 (CD44 molecule): contributes to, IBA; IEA

Genes annotated directly: enables, IEA (24):
ANKRD24 CDC20 CNTFR CX3CR1 EPOR FZD4 GALT IL11RA IL12B IL13RA1 IL13RA2 IL1R1 IL1RAPL2 IL2RB IL33R IL3RA IL4R IL5RA IL6R IL7R IL9R LEPR LIFR MPL

Genes annotated directly: enables, IBA; IEA (11):
CD74, CSF2RB, CSF3R, IFNGR1, IL12RB2, IL20RB, IL21R, IL22RA1, IL23R, IL31RA, OSMR

Genes annotated directly: enables, IEA; IBA (4):
GHR, IL12RB1, IL2RG, IL6ST

Genes annotated directly: enables, IBA (7):
- IL20RA (interleukin 20 receptor subunit alpha)
- CRLF1 (cytokine receptor like factor 1)
- F3 (coagulation factor III, tissue factor)
- IFNLR1 (interferon lambda receptor 1)
- LOC106995742 (cytokine receptor-like factor 2)
- IL22RA2 (interleukin 22 receptor subunit alpha 2)
- IFNGR2 (interferon gamma receptor 2)

Further genes annotated to more specific terms (54):
A0A5F8AIA5, ACKR1, ACKR2, ACKR3, ACKR4, CCR1, CCR10, CCR2, CCR3, CCR4, CCR5, CCR6, CCR7, CCR8, CCR9, CCRL2, CD4, CXCR1, CXCR2, CXCR3, CXCR4, CXCR5, CXCR6, GFRA1, GFRA2,
GFRA3, GFRA4, GFRAL, GPR25, GPR35, GPR75, IFNAR1, IFNAR2, IL10RA, IL15RA, IL17RA, IL17RB, IL17RC, IL17RD, IL17RE, IL17REL, IL18R1, IL18RAP, IL1R2, IL1RAP, IL27RA, IL2RA, IL36R, MAS1, MRGPRX1,
MRGPRX2, PRLR, SDK2, XCR1

Identifier: GO:0004896
Parent terms: is a transmembrane signaling receptor activity; is a immune receptor activity
Child terms with annotated genes: interleukin-33 receptor activity (2); ciliary neurotrophic factor receptor activity (4); erythropoietin receptor activity (1); growth hormone receptor activity (1); interferon receptor activity (4); interleukin-1 receptor activity (6); interleukin-2 receptor activity (2); interleukin-3 receptor activity (3); interleukin-4 receptor activity (1); interleukin-5 receptor activity (1); interleukin-6 receptor activity (2); interleukin-7 receptor activity (1); interleukin-9 receptor activity (1); interleukin-10 receptor activity (1); interleukin-11 receptor activity (1); oncostatin-M receptor activity (3); prolactin receptor activity (1); chemokine receptor activity (29); glial cell-derived neurotrophic factor receptor activity (5); interleukin-13 receptor activity (3); interleukin-12 receptor activity (1); interleukin-17 receptor activity (9); leptin receptor activity (1); thrombopoietin receptor activity (1); interleukin-18 receptor activity (2); interleukin-15 receptor activity (3); interleukin-16 receptor activity (1); interleukin-22 receptor activity (2); interleukin-23 receptor activity (2)
